Organism: Candidozyma auris
Source: Gene Ontology annotations
Aspect: biological process
Evidence codes: IEA electronic annotation

Genes annotated directly (1):
- B9J08_000828: acts upstream of or within, IEA

Further genes annotated to more specific terms (3):
B9J08_004549, B9J08_004553, B9J08_004648

GO term: protein processing
Any protein maturation process achieved by the cleavage of a peptide bond or bonds within a protein. Protein maturation is the process leading to the attainment of the full functional capacity of a protein.
Identifier: GO:0016485
Synonyms: protein maturation by peptide bond cleavage; protein maturation by peptide bond hydrolysis
Parent terms: is a proteolysis; is a protein maturation
Child terms with annotated genes: protein autoprocessing (1); zymogen activation (1); CAAX-box protein processing (1)
